Organism: Saccharomyces cerevisiae S288C
Source: Alliance of Genome Resources disease annotations
Evidence codes: IEA electronic annotation

Associated genes (1):
- DOT1 (histone methyltransferase DOT1): implicated via orthology, IEA based on Dot1l (Mmu)

Disease: dilated cardiomyopathy 1A
A dilated cardiomyopathy that has material basis in mutation in the LMNA gene on chromosome 1q21.
Identifier: DOID:0110425
Synonyms: CDCD1; CMD1A; dilated cardiomyopathy, LMNA; dilated cardiomyopathy with conduction defect 1; familial dilated cardiomyopathy with conduction defect due to LMNA mutation
Parent terms: is a autosomal dominant disease; is a dilated cardiomyopathy; is a Laminopathies
